Disease: Teniasis
Species: Homo sapiens
Database: DisGeNET, all sources
UMLS: C0039254
Class: Disease or Syndrome

Score below 0.1, mostly text-mined (7):
IL4 LSAMP TACSTD2 NTS POLA1 LAMP3 IL19
